# PMC3412851-pone.0042377.s012.xls-110T Vs 110N up-Unnamed 11

Organism: Homo sapiens
Source: Enrichr library Rummagene signatures
Set type: gene sets mined from supplementary tables of open-access papers
Resource: https://rummagene.com/

Labelled up (1502):
A4GALT AAMDC AAMP AAR2 ABCC3 ABCC9 ABCF2 ABCF2-H2BK1 ABHD12 ABI3 ABITRAM ABT1 ACAN ACAP3 ACD ACE ACP4 ACTL10 ADA ADAMTS15 ADAMTS9 ADAMTSL4 ADCY7 ADM ADO
ADORA2A ADORA3 ADPRS ADSL AEN AFDN AGAP3 AGT AGTR1 AHNAK AIMP1 AK2 AK8 ALG14 ALKBH2 ALKBH3 ALPK2 AMDHD2 AMER1 AMIGO1 AMIGO3 AMOTL2 ANG ANGPTL4 ANKHD1
ANKHD1-EIF4EBP3 ANKRD16 ANKRD37 ANKRD39 ANKRD49 ANO1 AP1S2 AP5Z1 APAF1 APLP1 APOBEC3B APOBEC3D APOBEC3F APOBEC3G APOBEC3H APOBR APOC1 ARHGAP42 ARHGEF16 ARID3B ARL4C ARMC6 ARMH1 ARPC1B ASB18
ASCC3 ASCL2 ASGR1 ASIC1 ASIP ASNS ATOSB ATP11C ATP1B2 ATP2A3 ATP5PF ATP6V1G1 ATRIP AUTS2 AVPI1 AXL B3GALT4 B3GALT6 B3GNT8 B3GNT9 B4GALNT4 B4GALT2 BABAM2 BAHCC1 BAIAP2L2
BASP1 BATF2 BBS7 BCL2 BCL2A1 BCL2L14 BCL3 BCL6B BHLHE40 BICD1 BLOC1S3 BLVRA BMP2 BMP6 BOLA2 BOLA2B BOLA3 BRAT1 BRI3BP BTBD7 C1QA C1QB C1QL1 C2CD4B C3AR1
C8G CA11 CACNG6 CADM2 CALCRL CALHM4 CALHM6 CAMK1D CAMKK1 CAPN1 CAPN12 CARD19 CARD9 CARNS1 CASKIN2 CASP1 CASP8AP2 CASZ1 CAVIN3 CBLN3 CBR3 CBX4 CCDC102A CCDC107 CCDC127
CCDC183 CCDC184 CCDC28B CCDC61 CCDC74A CCDC74B CCDC85A CCDC85B CCDC86 CCDC87 CCDC90B CCDC97 CCL18 CCL19 CCL20 CCL21 CCL3 CCL3L1 CCL3L3 CCL4 CCL4L1 CCL4L2 CCL5 CCN5 CCND2
CCNF CCNJL CCR1 CCR10 CCR2 CCR7 CD163 CD209 CD247 CD248 CD27 CD33 CD36 CD3D CD3E CD40 CD6 CD93 CDC16 CDC20 CDH23 CDKL3 CDKN3 CDPF1 CDR2L
CDV3 CEBPA CELF5 CENPK CENPL CENPP CENPW CEP170 CEP68 CES5A CFAP119 CFAP251 CFB CFD CFLAR CGB1 CGB2 CGB3 CGB5 CGB7 CGB8 CH25H CHAF1A CHD3 CHFR
CHM CHML CHST1 CHST14 CHST2 CHST7 CHTF18 CIB1 CIB2 CILP CISD3 CKLF CLDN15 CLDN22 CLEC14A CLEC7A CLIC1 CLIC3 CLSTN3 CMC4 CMTM1 CNIH4 CNOT4 CNP CNRIP1
CNTROB COA4 COG5 COL23A1 COL5A3 COL6A2 COMT COMTD1 COX15 COX4I2 COXFA4L2 CPLX1 CPM CPT1A CRIP1 CRIP2 CRIP3 CRKL CRLF1 CRYBB2 CSF3R CSNK1G1 CSPG4 CSRNP1 CST7
CSTF2T CSTPP1 CTBP2 CTCFL CTIF CTRL CTSC CTU1 CXADR CXCL1 CXCL16 CXCL2 CXCL3 CXCL9 CXCR6 CYB5R3 CYB5R5 CYBC1 CYGB CYP2J2 CYP2R1 CYP2W1 DAND5 DCBLD2 DCTN5
DDIT4 DDRGK1 DDX6 DEAF1 DEDD2 DEF6 DEF8 DEGS1 DENND1A DENR DEPDC5 DEPP1 DERL1 DERL3 DGKQ DHCR24 DHPS DIAPH2 DIP2A DIPK1B DIPK2B DISP2 DLGAP5 DLX4 DMTN
DNAJC22 DND1 DOC2A DOCK9 DOK1 DOK2 DOK3 DOLK DPCD DPEP2 DRD4 DSEL DTNBP1 DUSP1 DUSP14 DUSP18 DYRK1A DZIP1L E2F2 E4F1 EBF4 ECE2 EDA EDN2 EEF1D
EFCC1 EFNA3 EGFL8 EGFR EGLN3 EGR1 EGR3 EHBP1 EHD2 EID1 EID2B EIF1AX EIF1AY EIF2B3 EIF4A1 ELF2 ELL2 ELOF1 EMP3 ENDOD1 ENHO ENO2 ENSA EOMES EPHA10
EPHB2 EPOP EPPK1 ERAP1 ERCC1 ERGIC1 ERI2 ETNPPL ETV1 EXOSC5 EXOSC9 FAAP20 FAM110A FAM110C FAM110D FAM111A FAM13C FAM167B FAM219A FAM222B FAM241A FAM43A FAM43B FAM50A FAM78B
FAM90A1 FAM90A10 FAM90A12 FAM90A13 FAM90A14 FAM90A15 FAM90A16 FAM90A17 FAM90A18 FAM90A19 FAM90A20 FAM90A22 FAM90A23 FAM90A24 FAM90A26 FAM90A27P FAM90A2P FAM90A5 FAM90A7 FAM90A8 FAM90A9 FANCD2 FASN FBL FBRS
FBXL7 FBXO41 FBXW9 FCER1G FCGR2A FCGR2B FCGR2C FCHO1 FCHSD1 FEM1A FEM1C FEN1 FERMT3 FEV FGA FGB FGF19 FGFR4 FGGY FHIP2A FHL3 FIGNL1 FKBP11 FKBP1B FKBPL
FLCN FLT1 FLT3LG FLT4 FLYWCH1 FN1 FOLR2 FOLR3 FOSL1 FOXD4 FOXD4L1 FOXD4L3 FOXD4L4 FOXD4L5 FOXD4L6 FOXF1 FOXL1 FOXQ1 FOXS1 FPR1 FPR2 FPR3 FRAT1 FRMD8 FRMD8P1
FSCN1 FSTL3 FURIN FUT1 FUT4 FXYD5 FXYD7 FYN GABRB1 GAL3ST1 GAL3ST4 GAMT GDF11 GDF15 GFOD1 GGN GGT1 GGT2P GGT3P GGTLC1 GGTLC2 GGTLC3 GIMAP1 GINS2 GIT1
GIT2 GJA4 GJB4 GJC2 GJD3 GLIPR1 GNA15 GNAZ GNB1L GNG2 GOLT1A GON4L GPAT2 GPC1 GPC6 GPM6A GPR135 GPR153 GPR173 GPR20 GPR35 GPR4 GPRIN2 GPSM1 GPX7
GRAP GRAPL GRIN2D GRIN3B GRPEL2 GSG1L GSPT1 GSPT2 GSTO1 GTF2A1L GTF2F1 GTSF1 GUCA1B GUCD1 GUCY1A1 GZMB GZMH H1-2 H2AX H4C1 H4C11 H4C12 H4C13 H4C14 H4C15
H4C16 H4C2 H4C3 H4C4 H4C5 H4C6 H4C8 H4C9 HADHA HAMP HAPLN3 HAUS5 HAUS7 HCAR2 HCAR3 HCK HCST HDAC11 HDDC3 HEYL HHEX HHIPL1 HIGD1B HK2 HLA-DMA
HLA-DOB HLA-DRA HLA-DRB1 HLA-DRB3 HLA-DRB4 HLA-DRB5 HM13 HMBOX1 HMGB1 HMGN2 HMOX1 HNMT HNRNPA3 HOXB4 HOXD11 HOXD4 HOXD9 HP HPR HPS1 HPS6 HRAS HRCT1 HS3ST1 HS3ST2
HSD11B1 HSPA12B HSPB2 HTRA3 HYI ID4 IDH3B IDS IER2 IER3 IER5L IFI27 IFI27L1 IFI27L2 IFI30 IFITM1 IFITM3 IFNAR2 IFT172 IGF2BP1 IGLL1 IGLL5 IGSF21 IHO1 IKBIP
IKBKE IKBKG IL11RA IL16 IL17B IL1RAP IL36R IL4R ILF3 INAFM1 INF2 ING1 INHBC INPP5B INPP5D INSL3 IRS2 IRX3 IRX5 ISG15 ISG20 ITGA1 ITGA5 ITGAD ITGAM
ITPRID1 ITSN1 JAM2 JAZF1 JMJD4 JMJD6 JPT1 JUN KALRN KAT8 KATNB1 KBTBD11 KBTBD2 KCNE3 KCNK3 KCNMA1 KCNMB3 KCTD11 KCTD9 KDELR3 KIDINS220 KIF1B KIF21B KIF26A KIF3A
KIF7 KLHL25 KLHL35 KLHL36 KMT2E KMT5A KMT5B KMT5C KNOP1 KPNA2 KPNA4 KRABD3 KRAS KRT19 KRT2 KRT8 KRT86 KRTAP19-3 KRTAP20-2 KRTCAP3 L3MBTL2 LAIR1 LAIR2 LAMA4 LAMB2
LAPTM5 LCTL LDB1 LDHA LEPROTL1 LGALS1 LGALS4 LGALS9 LGALS9B LGALS9C LGI4 LGR6 LHB LIG3 LILRA1 LILRA2 LILRA3 LILRA4 LILRA6 LILRB1 LILRB2 LILRB5 LIMK1 LIMK2 LIN37
LINGO2 LLGL1 LMAN2 LMTK1 LMTK3 LPAR2 LPAR6 LPCAT1 LRCH1 LRFN4 LRG1 LRRC23 LRRC3B LRRC4B LRRC59 LRRC75B LRRC8E LRRFIP1 LRWD1 LSM2 LSS LST1 LTBP3 LTBR LXN
LY6G5C LY96 LZTS1 MACF1 MAGOH MAMDC4 MANEAL MAP1A MAP1S MAP3K20 MAP3K6 MAP4K1 MAP6D1 MAP7D1 MAPK1 MAPK12 MARCHF9 MASP1 MBD6 MBOAT7 MBP MCAM MCM2 MCTP2 MCUB
MDFIC MDGA1 MDK MED11 MED26 MED8 MED9 MEGF6 MET METAP1D METTL22 METTL26 MICAL3 MICALL1 MIDN MIP MLEC MMP11 MMP15 MMP28 MMP9 MN1 MNS1 MOB2 MOB3A
MOV10L1 MPEG1 MPG MPI MPZL2 MRM3 MRPL14 MRPL30 MRPL55 MRPS17 MS4A6A MS4A6E MSR1 MSX1 MTF2 MUS81 MVB12A MXD3 MXRA7 MYBBP1A MYCL MYCLP1 MYDGF MYO19 MYO1D
NAA20 NAALADL1 NAB1 NACC1 NACC2 NAGS NAT14 NCAM1 NCAPH2 NCF4 NCKAP5L NDUFV3 NECTIN1 NECTIN2 NEDD9 NEFL NELFA NELFB NELFE NEURL1B NFKBIA NFKBIE NGDN NGFR NHLH1
NHLRC1 NHP2 NIN NIPAL1 NKD2 NKG7 NLRP1 NLRX1 NMB NME4 NNMT NOB1 NOL3 NOP16 NOPCHAP1 NOTCH3 NOTCH4 NOVA2 NOXO1 NPDC1 NPFF NPFFR2 NPHP3 NPM1 NPM3
NR2C2AP NRARP NRIP2 NRM NRP1 NRP2 NRROS NSD2 NSD3 NSUN5 NSUN5P2 NUCB2 NUDT1 NUMBL NUP88 NUPR1 NXNL2 OAS1 OAS2 OBSCN ODF2 OFD1 OLFM1 OLFML2A OR51E1
OR9Q1 ORAI1 ORAI3 OSBPL7 OSCP1 OSMR OTOP3 P3H4 PA2G4 PABIR3 PABPC4L PACSIN1 PAM16 PAQR4 PAQR8 PARP9 PCBD2 PCDH12 PCDH7 PCDHB10 PCDHB13 PCDHB14 PCDHB16 PCDHB2 PCDHB4
PCDHB8 PCDHB9 PCSK4 PCSK6 PCYOX1L PDE4DIP PDE9A PDIA3 PDLIM7 PDS5A PDX1 PDYN PEAR1 PECAM1 PELI1 PES1 PFKP PGAM1 PGAM4 PGAP4 PGF PGRMC2 PHETA2 PHF19 PHF20L1
PHLDA1 PHLDA2 PHLDA3 PHOSPHO2 PHPT1 PHYKPL PI16 PIGF PIGL PIGZ PIH1D2 PILRB PIP4K2A PITPNC1 PKN3 PLAC8L1 PLAUR PLCD3 PLD6 PLEKHF1 PLEKHM2 PLIN2 PLK3 PLP2 PLPP5
PLSCR3 PLXDC1 PLXNA3 PLXND1 PML PMM1 PMP22 PNCK POLD1 POLR1C POLR2C POLR2D POLR2J POLR2J2 POLR2J3 POLR3C POP7 POU2AF3 POU2F2 POU5F1 POU5F1B PPAN PPAN-P2RY11 PPIE PPIL1
PPP1R14D PPP1R3B PPP1R3C PPP1R3G PPP1R9B PPP2R1B PPP2R5D PRAF2 PRAM1 PRDM15 PRDX4 PRELID1 PRKACB PROCA1 PROCR PROP1 PRR15L PRR19 PRRT1 PRRX2 PRSS16 PRSS23 PSD4 PSMA6 PSMB10
PSMB9 PSMD7 PSMD8 PSME1 PSME3IP1 PTGER3 PTPN2 PTPRF PTPRU PTRH2 PTTG1 PTTG2 PTTG3P PUS1 PWWP2A PYCARD QRFPR R3HDM1 RAB20 RAB26 RAB33A RAB33B RAB3A RAB3D RAB42
RAB6B RAB9B RABEP2 RABL6 RAC2 RAI1 RALA RANBP2 RARRES2 RASAL3 RASD2 RASIP1 RASL10B RASL12 RBAK RBBP6 RBIS RBM19 RBP1 RBP7 RCOR3 RCSD1 RELA RELB RELL1
REPS2 RETN RFK RFX7 RGS12 RGS14 RGS3 RHBDD3 RHBDF1 RHOQ RHOU RHOV RHOXF1 RIC1 RIMBP3 RIMBP3B RIMBP3C RIOK2 RIPK3 RIPOR3 RMDN3 RMI2 RNASE6 RNASEH2B RNASET2
RND1 RND3 RNF112 RNF113A RNF126 RNF170 RNF207 RNF215 RNF25 RNF7 RNFT2 RNLS RO60 ROM1 ROR1 RORC RPAIN RPF2 RPL11 RPL31 RPL34 RPL35A RPL36A RPL36AL RPL37
RPL39L RPS15 RPS29 RPS6KA1 RPUSD2 RRAD RRAGA RRP1 RRS1 RSF1 RUFY3 RUNX1T1 S100A11 S100A3 S1PR2 S1PR3 S1PR4 SAC3D1 SACK1H SACS SALL2 SAMD10 SAMD8 SAMHD1 SANBR
SAP30 SAPCD2 SARNP SAYSD1 SCAMP5 SCARA3 SCFD2 SCGB3A1 SCLT1 SCO2 SDF2L1 SDHAF4 SDS SEC61A2 SELPLG SEMA4C SEMA5B SEMA7A SERF1A SERF1B SERHL SERHL2 SERINC3 SERPINF1 SERTAD1
SERTAD2 SEZ6L2 SFN SFT2D2 SFTPA1 SFTPA2 SFTPD SFXN3 SGCA SGF29 SGPP2 SGSH SGSM1 SH2B2 SH2B3 SH2D1B SH3GL1 SH3PXD2B SHISA9 SHISAL2A SHROOM2 SIDT2 SIGLEC1 SIGLEC14 SIGLEC24P
SIGLEC5 SIGLEC6 SIGLECL1 SIKE1 SIRPA SIRT5 SIT1 SIX5 SKAP1 SKI SKP2 SLA2 SLC19A1 SLC25A51 SLC25A52 SLC27A1 SLC27A3 SLC28A1 SLC29A1 SLC29A2 SLC2A4 SLC35A2 SLC35A4 SLC35E1 SLC37A4
SLC39A11 SLC44A1 SLC45A2 SLC52A1 SLC52A2 SLCO3A1 SLFN14 SLITRK4 SLITRK6 SLX9 SMAD7 SMCO4 SMIM3 SMPDL3B SNAI1 SNAI3 SNRPA SNRPA1 SNRPD1 SNRPD2 SNRPD3 SNRPE SNX8 SOCS3 SOD2
SON SOWAHD SOX17 SOX6 SP110 SPAG4 SPATS2 SPCS3 SPECC1 SPG7 SPIB SPIRE2 SPN SPOCD1 SPRR4 SPRY1 SPSB1 SPTBN5 SRA1 SRCAP SRD5A2 SRGAP2 SRSF3 SSH1 SSH3
ST7L ST8SIA4 STAC3 STAMBPL1 STAP2 STAT1 STBD1 STK32C STMN3 STOML1 STX1B SUFU SUV39H1 SYDE1 SYNCRIP SYNGR1 SYNGR2 SYNPO SYT13 SYTL1 TAB1 TACR1 TAL2 TAMALIN TANK
TAP2 TAPBP TAS1R1 TBC1D10A TBC1D2 TBC1D25 TBCC TBX18 TBX2 TBX6 TBXAS1 TCEA3 TCTN1 TECPR2 TEDC2 TENT5A TESK1 TEX38 TFPI TFPT TGFBI TGM2 THBD THBS4 THG1L
TICAM1 TIGD5 TIMD4 TIMM29 TIMM8A TIMP1 TIPE2 TK1 TLCD2 TLE3 TLK1 TM9SF1 TMBIM1 TMC7 TMEM119 TMEM121 TMEM127 TMEM132A TMEM141 TMEM158 TMEM175 TMEM201 TMEM217 TMEM217B TMEM223
TMEM229B TMEM233 TMEM263 TMEM268 TMEM54 TMEM67 TMEM86B TMEM91 TMEM92 TMSB10 TMSB15A TNFRSF4 TNFSF13B TNFSF14 TOR4A TOX4 TPM1 TPM2 TPSAB1 TPSB2 TRADD TRAF2 TRAF6 TRAF7 TRAPPC2L
TRIB3 TRIM15 TRIM46 TRIM50 TRIM59 TRIM66 TRNP1 TROAP TRPM2 TRPV2 TRPV3 TSHZ3 TSLIG3C TSPAN10 TSPAN11 TTBK1 TTYH1 TUBA1A TUBA1B TUBA1C TUBA4A TUBB TUBB3 TUBB6 TUBG1
TUBGCP5 TULP3 TUSC3 TWF2 TWIST1 TXNDC15 TYROBP UBAP2L UBE2S UBQLNL UCN ULK2 UNC93B1 UPP2 UQCR10 USE1 USF1 USP27X USP51 UTY VAMP5 VHL VILL VOPP1 VPS11
VPS18 VPS26B WDR4 WDR54 WDR74 WFDC1 WIPF2 WWP2 XIRP2 XKR8 XYLT2 YAE1 YDJC YWHAH YY1AP1 ZBED4 ZBP1 ZBTB1 ZBTB2 ZBTB25 ZBTB3 ZBTB33 ZBTB38 ZBTB45 ZBTB6
ZBTB9 ZC3H10 ZC3H12A ZC3HAV1 ZCCHC10 ZCCHC24 ZDHHC12 ZDHHC14 ZDHHC18 ZFP91 ZIC2 ZMYND10 ZMYND15 ZMYND19 ZNF174 ZNF22 ZNF235 ZNF282 ZNF3 ZNF329 ZNF354B ZNF383 ZNF394 ZNF395 ZNF467
ZNF469 ZNF48 ZNF511 ZNF524 ZNF574 ZNF579 ZNF593 ZNF622 ZNF628 ZNF629 ZNF646 ZNF672 ZNF7 ZNF703 ZNF710 ZNF764 ZNF768 ZNF775 ZNF780A ZNF780B ZNF880 ZPR1 ZSCAN22 ZSWIM1 ZSWIM7
ZXDA ZXDB

Study: PMC3412851
